Esomeprazole magnesium
Homo sapiens, DSigDB

Evidence: ChEMBL activity

Targets (2):
- KDM4A (lysine demethylase 4A): Potency 50118.7 nM
- EHMT2 (euchromatic histone lysine methyltransferase 2): Potency 15848.9 nM
